Set: pronephric nephron tubule development
Species: Danio rerio
Database: FishEnrichr library Phenotype GeneRIF Predicted zscore
Set type: genes predicted for the term from their co-expression with genes already linked to it

Genes (73):
grhl1, kctd12.1, foxq1a, slc26a2, spry4, hmgcs1, aqp3a, mul2, itga6b, ccl25b, spint1a, cldnb, tgfb1a, enpp2, nr5a1a, reep6, fgfrl1b, casp8, avpr1ab, p4ha2, znf148, nox1, tfap2c, hsp90aa1.2, ndr2,
foxc1b, lum, mmp2, cxcl18b, grk5, itgb3a, ttll3, lmx1bb, anos1b, runx2b, gdnfa, dlx3b, stat6, gbp4, rxfp1, st14a, ntn5, cyp1c1, cyp21a2, foxq1b, clcn2b, upk3b, crispld2, kcnip3b, pkp2,
calcrla, tp63, notum2, jag1b, vegfaa, cc2d2a, gcgrb, msi2b, ifng1r, ptges, emx3, fosab, jupa, wnt3a, klf4, jdp2b, creb3l2, pappa2, spred2b, hsp70.3, abrab, twist3, egfra
